Kinase: MARK4 (microtubule affinity regulating kinase 4)
Organism: Homo sapiens
Source: KEA3, PhosD.All library
Content: substrates predicted by PhosD

Predicted substrates (6):
MARK2, MARK4, PRKAA1, PRKCG, PRKCI, STK11
